# glycerol-3-phosphate catabolic process

Organism: Pseudomonas aeruginosa PAO1
Source: Gene Ontology annotations
Aspect: biological process
Evidence codes: IBA biological aspect of ancestor; IEA electronic annotation

The chemical reactions and pathways resulting in the breakdown of glycerol-3-phosphate, a phosphoric monoester of glycerol.

Genes annotated directly (3):
- PA3025 (FAD-dependent glycerol-3-phosphate dehydrogenase): involved in, IBA
- glpD (glycerol-3-phosphate dehydrogenase): involved in, IBA
- gpsA (glycerol-3-phosphate dehydrogenase): involved in, IEA

Identifier: GO:0046168
Synonyms: glycerol-3-phosphate breakdown; glycerol-3-phosphate catabolism; glycerol-3-phosphate degradation
Parent terms: is a glycerol-3-phosphate metabolic process; is a organophosphate catabolic process; is a carbohydrate derivative catabolic process
